# LINC02666

Organism: Homo sapiens
Source: Enrichr library lncHUB lncRNA Co-Expression
Set type: genes whose expression correlates most with the named gene across public RNA-seq samples
Resource: https://amp.pharm.mssm.edu/lnchub/

Genes (100):
TEX22 PBX2 ZNF579 FAM193A CLK2 MEIS1 MUC16 IMPG2 LPAR3 RAI2 DYRK1B RPS27A NPR1 INTS3 TMCO6 BCAM HOXD4 ZNF503 MTA1 NR2F6 GPR39 CIC RPRD2 TSC2 PTGS1
CCDC27 SOX12 RERE SETD1B ZBTB46 ZNF496 TMEM221 BCL9 SAMD10 LAMA5 INPPL1 ZNF738 WIZ HOXB4 ISYNA1 STK36 HDAC7 HOXD3 GOLGA6L9 ZNF250 AHDC1 CTXN1 M1AP ZFP92 KLHL14
ZNF709 C20orf204 RBM38 ZNF414 ZNF529 EMX2 AKAP8L PNOC SRGAP3 C20orf96 FGFRL1 PLEKHG4B WT1 ZNF251 MED26 LYPD1 PHACTR4 EHMT2 SOX17 FBXO21 IRF2BPL ZNF467 LRRTM1 SSBP3 CMTM7
RFX1 CHERP PATZ1 BRD4 ATN1 FAM90A1 LDB1 ZMYM3 FGF18 SIN3B LRRC61 MAPK15 BICD1 AGBL5 SPON1 DOK5 IQCN SIX5 FAM171A2 KCNK15 ZNF618 DOK7 NXNL2 CCDC8 RHEX
